Organism: Mus musculus
Source: Enrichr library MGI Mammalian Phenotype 2017
Set type: genes associated with a phenotype

Genes (71):
- Abca12 (ATP-binding cassette, sub-family A member 12)
- Alox12b (arachidonate 12-lipoxygenase, 12R type)
- Hap1 (huntingtin-associated protein 1)
- Aprt (adenine phosphoribosyl transferase)
- Aqp2 (aquaporin 2)
- Arx (aristaless related homeobox)
- Atcay (ATCAY kinesin light chain interacting caytaxin)
- Atp6v0a4 (ATPase, H+ transporting, lysosomal V0 subunit A4)
- Avp (arginine vasopressin)
- B4galt1 (UDP-Gal:betaGlcNAc beta 1,4- galactosyltransferase, polypeptide 1)
- Bmal1 (basic helix-loop-helix ARNT like 1)
- Bsnd (barttin CLCNK type accessory beta subunit)
- Cacna2d2 (calcium channel, voltage-dependent, alpha 2/delta subunit 2)
- Casp14 (caspase 14)
- Casr (calcium-sensing receptor)
- Cdkn2c (cyclin dependent kinase inhibitor 2C)
- Cers3 (ceramide synthase 3)
- Chrng (cholinergic receptor, nicotinic, gamma polypeptide)
- Cldn1 (claudin 1)
- Cldn7 (claudin 7)
- Dgat2 (diacylglycerol O-acyltransferase 2)
- Diaph1 (diaphanous related formin 1)
- E2f4 (E2F transcription factor 4)
- E2f5 (E2F transcription factor 5)
- Egfr (epidermal growth factor receptor)
- Epb42 (erythrocyte membrane protein band 4.2)
- Fcgr2b (Fc receptor, IgG, low affinity IIb)
- Fermt1 (fermitin family member 1)
- Fkbp8 (FK506 binding protein 8)
- Flnb (filamin, beta)
- Gabbr1 (gamma-aminobutyric acid type B receptor subunit 1)
- Gba1 (glucosylceramidase beta 1)
- Glis3 (GLIS family zinc finger 3)
- Htr2c (5-hydroxytryptamine (serotonin) receptor 2C)
- Igf2bp1 (insulin-like growth factor 2 mRNA binding protein 1)
- INS
- Itga3 (integrin alpha 3)
- Itgb4 (integrin beta 4)
- KCNE1B
- Kcnj1 (potassium inwardly-rectifying channel, subfamily J, member 1)
- Kcnj10 (potassium inwardly-rectifying channel, subfamily J, member 10)
- Kl (klotho)
- Klf4 (Kruppel-like transcription factor 4 (gut))
- Krt1 (keratin 1)
- Map1b (microtubule-associated protein 1B)
- Mmut (methylmalonyl-Coenzyme A mutase)
- Msi1 (musashi RNA-binding protein 1)
- Neurod1 (neurogenic differentiation 1)
- Neurog3 (neurogenin 3)
- Npr3 (natriuretic peptide receptor 3)
- Nr3c2 (nuclear receptor subfamily 3, group C, member 2)
- Nr4a2 (nuclear receptor subfamily 4, group A, member 2)
- Opa3 (optic atrophy 3)
- Pcca (propionyl-Coenzyme A carboxylase, alpha polypeptide)
- Pdx1 (pancreatic and duodenal homeobox 1)
- Pou2f2 (POU domain, class 2, transcription factor 2)
- Prss8 (serine protease 8 (prostasin))
- REN
- Sall3 (spalt like transcription factor 3)
- Scd1 (stearoyl-Coenzyme A desaturase 1)
- Slc4a1 (solute carrier family 4 (anion exchanger), member 1)
- Slc6a9 (solute carrier family 6 (neurotransmitter transporter, glycine), member 9)
- Snrpn (small nuclear ribonucleoprotein N)
- Spink1 (serine peptidase inhibitor, Kazal type 1)
- Spink5 (serine peptidase inhibitor, Kazal type 5)
- St14 (suppression of tumorigenicity 14 (colon carcinoma))
- Tgfb3 (transforming growth factor, beta 3)
- Tgm1 (transglutaminase 1, K polypeptide)
- TP63
- Tpp1 (tripeptidyl peptidase I)
- Zfp423 (zinc finger protein 423)

Gene list: MP:0001429 dehydration
